# transmembrane receptor protein serine/threonine kinase signaling pathway

Organism: Homo sapiens
Source: miEAA, miRPathDB GO Biological process mature

microRNAs (40):
hsa-miR-203a-3p, hsa-miR-140-5p, hsa-miR-34a-3p, hsa-miR-487b-3p, hsa-miR-205-5p, hsa-miR-145-5p, hsa-miR-449a, hsa-miR-22-3p, hsa-miR-130a-3p, hsa-miR-29a-3p, hsa-miR-26a-5p, hsa-miR-34a-5p, hsa-miR-4799-5p, hsa-miR-543, hsa-miR-200c-3p, hsa-miR-9-5p, hsa-let-7c-5p, hsa-miR-128-2-5p, hsa-miR-135a-5p, hsa-miR-128-3p, hsa-miR-376c-3p, hsa-miR-199a-5p, hsa-miR-146a-5p, hsa-miR-5003-5p, hsa-miR-4670-5p,
hsa-miR-21-5p, hsa-miR-128-1-5p, hsa-miR-218-5p, hsa-miR-574-3p, hsa-miR-200b-3p, hsa-miR-200a-3p, hsa-miR-27a-3p, hsa-miR-491-5p, hsa-miR-182-5p, hsa-miR-629-5p, hsa-miR-429, hsa-miR-155-5p, hsa-miR-34c-5p, hsa-miR-101-3p, hsa-miR-34b-5p
